microRNA set: Alcoholism
Species: Rattus norvegicus
Database: miEAA, miRWalk Diseases mature

microRNAs (2):
- rno-miR-9a-5p
- rno-miR-135b-5p
